G-protein beta-subunit binding
Aspergillus nidulans FGSC A4, Gene Ontology annotations

Binding to a G-protein beta subunit.

Identifier: GO:0031681
Synonyms: G-beta protein subunit binding
Parent terms: is a protein binding
Aspect: molecular function
Evidence codes: IEA electronic annotation

Genes annotated directly (1):
- gpgA (protein gpgA): enables, IEA
